Organism: Macaca mulatta
Source: Gene Ontology annotations
Aspect: cellular component
Evidence codes: IBA biological aspect of ancestor; IEA electronic annotation

Genes annotated directly (4):
- UPK3A (uroplakin 3A): is active in, IEA
- UPK1A (uroplakin 1A): is active in, IEA
- UPK1B (uroplakin 1B): is active in, IBA; IEA
- UPK2 (uroplakin 2): is active in, IBA

GO term: apical plasma membrane urothelial plaque
A scallop-shaped plaque, also referred to as an asymmetric unit membrane (AUM), found in the apical plasma membrane of urothelial superficial (umbrella) cells which form a a barrier to the passage of water and soluble toxic compounds found in urine. The plaques are thickened regions of membrane composed of uroplakin transmembrane proteins which form a crystalline array.
Identifier: GO:0120001
Synonyms: asymmetric unit membrane
Parent terms: is a plasma membrane; is a plasma membrane region; part of apical plasma membrane
